Organism: Homo sapiens
Source: Enrichr library TargetScan microRNA 2017
Set type: predicted targets of a microRNA
Resource: http://www.targetscan.org/

Genes (1507):
MSL1, HPS5, BACH2, CLEC4E, GOLGA6L10, SLC25A32, AFF2, ZNF280B, USP19, NUDCD1, BCL2L15, SEMA5A, AP5S1, RSU1, NSL1, GDAP1L1, CELF5, CACNA1I, VASH2, ISY1, CEP85L, ZNF714, RAP2C, DDX42, ZBTB43,
FAM43B, ZNF805, RAB4A, SCEL, MAPT, KRTAP10-7, APOB, PRP4K, CNR1, STEAP3, STX11, BMS1, AASDHPPT, CCDC198, CLHC1, KCTD12, ATAD2B, TPM4, SLC39A8, ARID4A, PCDHGA10, HAPLN1, DIP2B, RTKN2, GGNBP2,
PSORS1C2, MANBAL, KPNA6, BTN3A1, CSMD1, CBLN4, RRBP1, FHL1, SPIN2A, PGAM4, FHDC1, KNSTRN, ISLR, PCDHGB2, IRAK3, BACH1, SBK1, CCDC62, ZNF605, NIPSNAP2, HAUS3, ZNF215, UFM1, BAG5, MCM9,
OXR1, RBM41, WIPF3, PLEKHG7, CC2D2A, UBE2G2, TMEM41B, HIPK2, GIT2, SHC1, NFIA, NUTM2G, TC2N, TMEM245, MGARP, ASB1, TFCP2L1, TENM1, ZNF652, RNF150, GDE1, MTERF2, VCF1, HNRNPA2B1, ODF2,
ST6GAL2, CADM2, ZBTB14, DKK1, KCNA1, LHX1, PSEN1, MPP7, TBC1D22A, CYP4F3, SUCLG1, GOLGA6C, LYPLAL1, AQP2, NOL12, RAB37, BTC, TEX261, MEF2C, GTPBP4, CECR2, HTT, FSTL5, PLP1, MAP1LC3B,
SVOP, DUSP5, ARHGAP26, LRRC59, ZBTB18, SNCAIP, ANGEL2, PHF24, PLEKHM3, LONRF2, KCNK10, ABCC6, SP8, LCMT2, POLR1D, SHTN1, NFASC, DNAJC15, TAL1, USP2, REG4, RSRC1, TCAIM, ESR1, CYTIP,
UNC13B, PCGF5, FDX1, DESI1, KIT, ABLIM1, ZNF516, VGLL4, CEP170, CFAP44, NEK7, SNX29, SLC7A2, ARGFX, NFKBIZ, C11orf87, CHD2, ERLEC1, SLC6A6, SETX, GATAD2B, STMN2, SP100, SYT4, CHST6,
RBM33, USP13, NME7, EPN2, MTNAP1, DIRAS2, ACACA, C10orf55, SSH2, GIGYF1, RBMS1, CALHM2, HOXB13, DIAPH3, NFAM1, GLDN, CXCL9, RFX7, SLC19A2, GAD2, CPS1, ATP7A, PGR, ERCC6L2, NUTM2D,
ANAPC15, SH3BP2, DSTYK, PAXBP1, IRF4, GNE, CCBE1, GADL1, IGF1R, KIF21A, FAM114A1, ORC2, EGLN1, DPY19L1, RGL4, PATZ1, CCN3, POC1B-GALNT4, GCM1, NHLRC2, ILF3, HPGD, ICAM1, EARS2, ZNF514,
KANSL1, ANKRD17, UBE2F, PDZD4, PCDHGB1, CACNG8, INSIG1, CCSER2, HDAC3, GABRG1, TCF19, C1orf74, NPR1, UGGT1, CARINH, MEX3A, NKX2-3, SPATA6, YKT6, PCDHGB7, CBFA2T2, SORT1, NEMP2, COX15, ZNF365,
DLGAP2, USB1, PDPN, ASB15, INSYN2A, C22orf46P, RBM47, KLHL28, RNASEH2C, HNRNPU, TIAL1, EGR2, MTCL1, BTNL8, BLOC1S5, MBD2, THAP8, CREB3L2, NEGR1, CNP, ASH1L, SPIN3, SHISA9, TNFRSF25, FAM120AOS,
ZFP91, APBB2, DCLK2, RANBP9, SLC26A2, SDE2, SLC1A2, SRSF1, CCDC6, SHISAL1, SYNJ2BP, LEPR, NAPG, NDST1, MXI1, WDR20, LRRTM3, CSNK1G1, HNRNPDL, NAA16, GGACT, RFTN2, EFNA3, GFI1B, SETD5,
GIMAP8, SDC1, DYNLT5, MPPED2, TBC1D24, BTBD17, SLC30A7, NPSR1, SAXO6, RUSC2, SMCR8, MRTO4, DNER, PCDHGA7, SASH1, CD5L, EMC8, PYM1, TMOD2, ITPR2, GPR180, CASP2, STAT2, BMP8B, KCNJ5-AS1,
CSPP1, SLC35F2, MAP4, PCDHGA4, PRNP, GOLT1B, ATF7IP2, ZBTB4, CAB39L, SPRYD3, PDE6A, PAQR3, PFDN1, TRAPPC10, HYAL4, AGFG2, F11, PCDHGB5, CALU, THAP2, SLU7, C17orf75, SMU1, WASL, TAOK1,
TPRG1L, SLC2A4RG, PLSCR4, RGS18, ZNF257, WAC, CDC42EP3, SH3TC2, GLRA3, CBLB, RABGAP1, GATAD2A, P3H1, MIGA1, LRRC4, ZC3HAV1, PAN3, KREMEN1, CCNG1, SPATA21, EHD3, DNMT3B, HSP90AA1, F2RL1, ADCY1,
NLGN2, STYX, PCDHGA9, LYPD6, PRPSAP2, UBAC1, TMEM135, OPN3, MRM1, USP12, ZNF480, RBM27, SLC16A12, SLA, SH3PXD2B, PDK3, RASAL2, ELOVL2, PGAP1, BTN2A1, FAM167A, GBP4, PIK3R3, NAA38, CNST,
SCAMP1, GSK3B, ZNF775, FBXL17, STK11IP, HTR7, RNF44, GABRB3, CARD8, PLEKHA8, KCNH8, SLC2A13, GABBR2, CDK6, SF3B3, DST, MEPE, DCUN1D3, CLIC4, PGAM1, TRIM37, UQCR11, EVI5, GAS7, ELAVL1,
COL19A1, KATNAL1, SIK1, LIMA1, CATSPER2, KMT2C, SEC61A2, PARM1, BRD9, PLEKHH1, IRF9, CLEC5A, RHBDF2, ASB4, DOK6, HAUS6, ZNF333, RAB7A, PCDHGA12, PACSIN1, TTC39C, C18orf32, ZPLD1, ENO4, XKR6,
ANKRD13A, TBCEL, LIF, MAPK7, CCDC102B, LRAT, ADNP2, UBR1, TSHZ2, ANKRD13B, SPOCK3, HMGN2, NANOS1, LEPROTL1, FEM1A, CD59, GPA33, EZH1, RIT1, EMC1, PELI2, SLC35B4, MAN2A2, B3GALNT2, BNIP5,
ADCK5, ALG10, TENT2, ENY2, GRIN2A, CDC42BPB, PAMR1, SANBR, ATRAID, HNRNPUL2, IL20, PAX7, ZFP36, BRWD3, RBM19, ALDH7A1, NSD1, PLPP3, SEC14L3, PYROXD1, MCC, CCDC51, GFM1, ATP2B3, GREM2,
FAM53B, CD36, WDR72, PAFAH1B2, SLC35F1, VPS26C, PDGFC, YWHAZ, RPL15, SLC25A27, CABLES1, ANKRD33B, TRIM42, PTPDC1, ZNF660, NR2C2, AKAP19, GUCY2C, PPP1R12B, SIM2, ZNF655, TIPRL, ZNF527, RNGTT, SPOP,
BBS5, PMAIP1, PICALM, LILRB4, KTN1, ZDHHC3, ARRB1, GDAP1, CNOT6, GK, SKA3, MTX3, AFF3, DAND5, CBX2, CDCA5, TNS1, OLIG2, PHF14, ADAM19, DCC, F11R, ZNF135, CBX5, ZDHHC17,
PDE11A, PITPNB, METTL2B, NHLH2, MRFAP1L1, DCAF4L1, PLEKHB1, SPIN1, CCDC69, MPHOSPH8, NABP1, BIN3, ZNF343, PALS1, CLCC1, NUP58, TDRD3, THSD7B, VPS39, SOX4, ARL2BP, NSD2, STRN, PDC, PPAT,
TSFM, ZKSCAN2, C1QTNF9, ACOX1, LRRC17, DR1, GYG2, RPL36A, TAF7L, TYW3, ADCYAP1, CDON, ANKRD28, FN3KRP, TAF5L, SYNCRIP, ZSWIM7, ZNF528, KCTD20, RAB3B, VGLL3, SCOC, SFTPB, SSTR2, ADAM2,
TOX4, PAX6, SMARCA5, CUL3, CX3CR1, HELZ, PCLO, FRMD3, ATRN, UBXN7, RCOR3, CD69, FAM120C, PTCHD4, LGALSL, SLC6A17, CHST3, BCCIP, ZNF81, FFAR3, FAM217B, SLIT1, MED13, WDHD1, USP3,
CLVS1, SEMA4D, CTC1, PRR3, H6PD, PCDHGA5, ACSL4, SLC23A1, EDEM3, NEUROG1, TSPAN5, GBP1, SLC35B2, AKT3, SNX18, CCDC125, TMEM156, SLC5A9, MRPL44, SLC17A8, TM4SF18, PSD3, CTSV, SPRED2, IFIT5,
OSGEPL1, TCEAL7, FOXO3, ZFP30, MSR1, DCLK1, EFHD1, NPHP3, PPM1H, SEPTIN6, SMPDL3A, BTBD3, GASK1A, BTG1, MBP, TENT5A, PTAR1, PTBP2, BTN3A3, ADRA1D, YIPF5, AP3D1, RPS24, ITSN1, RNF111,
YLPM1, CCDC169-SOHLH2, DUSP19, ANTXR2, MTMR6, PRKCB, EAF1, ZNF780B, METTL6, LIN7C, HINT3, C11orf58, CCDC186, PDE6H, ZFYVE16, MXRA7, DCDC2, ARPIN-AP3S2, NCOR1, PPM1A, MAPK1IP1L, MYOZ3, DENND2D, XBP1, PCDHGB4,
AFDN, BAHD1, ZNF84, DCAF16, KIAA1328, ACAP2, REST, SMDT1, CHMP2B, SEC14L2, TET1, PTGFRN, FREM1, GPR26, GRIK3, CYP1B1, ANKRD6, ZNF431, FZD2, SYT2, XIAP, PERP, ATXN1L, WTAP, CIRBP,
RANBP3, DDHD2, TRIM14, ZNF850, COL4A4, PRMT2, FMO3, RIOK3, ERG, BLOC1S6, GLG1, AEBP2, ERCC4, WNK3, HSBP1, CLRN1, RNF157, AIFM3, FOXL2NB, TFAP2B, ZRANB2, DLG3, HLA-DPB1, IL17RD, DENND10,
NFIB, SOWAHA, INPP5F, TRPM7, OTP, RAB3GAP2, NOSTRIN, TRIM33, SZT2, TMEM132E-DT, DUS4L, TRIM25, DRAM1, CLDN22, SCG3, ERICH3, NFYB, PCDH19, DYRK3, HDLBP, GFRA1, ZNF25, GRSF1, NR5A2, C2CD2,
ZFYVE27, MINAR1, HYCC2, ANKRD49, RAPH1, SPHKAP, BRMS1L, NRIP3, PDE6B, POGK, PIEZO2, UST, OTULIN, SESN1, RAPGEF1, NFYA, XRN1, HEATR5A, GOLGA6L9, CMTM4, SNTB1, ESYT2, SKP1, TP73, CLCA4,
TXLNB, SF3A1, MAP1B, SLC13A1, CYRIB, MYLK4, SESTD1, NELL2, IL16, TENM4, NADK2, SPEN, PPP1R9A, GEN1, ZC3H6, PRPF4, EVC, CCDC122, PHC3, PCDHGB3, LYRM2, CACNA1E, YPEL2, ATP2A2, MAP3K13,
CLEC2D, ENKUR, PPEF2, ZNF721, FST, ATPSCKMT, LPCAT2, CBX6, KCNJ2, PCDHGC5, SCN3B, SRPRA, TAF8, MICAL3, LMLN, SLC17A4, TRAF1, MRPL42, ARHGAP17, PLEKHG2, RTL9, MAGT1, CYFIP2, NLN, RHAG,
ARSB, LIN28B, F9, ALCAM, SEPTIN8, GATC, HDAC9, C18orf63, INSR, NETO1, EHF, PTPN11, SCN9A, PLXNA4, CALN1, EFR3B, SYNE1, ATP4B, GPR82, ASCL1, SYT1, TEAD1, STAG3L4, N4BP2, DVL2,
BOD1, PCDHGA3, CDC42SE2, HS2ST1, KCNJ9, MTMR10, FLT1, TMEM184C, TRIM36, CHRNB2, RAB3D, KCNJ10, SACK1A, MYOC, ZNF264, SOCS4, ST8SIA1, LCNL1, AMELY, HS6ST2, IRF8, CNEP1R1, MCMBP, SLC39A9, MYO1D,
ADARB2, GCNA, SHANK2, SUCO, GABRA2, FAXC, KCND2, MYO5B, KCNQ3, HPSE2, CTBP2, MRPL9, ANKRD12, TSLP, HDHD2, ZNF217, DLG5, RAD23B, FAT3, CELF3, RMND5B, CHST10, KHNYN, LRRN1, FAM135B,
ARHGAP29, DKK2, POLR2D, CD96, ATP8A1, C1orf174, SOHLH2, TM2D2, SLC22A5, DDIT3, NUDT10, NAV2, NUFIP2, VSTM4, KMT5B, SPIN2B, SYNPO, DSCC1, MITF, CFTR, MTUS1, LUZP1, DNAJB9, RSPO1, SYT7,
SPIRE1, PDS5A, ZFP62, RAB22A, RIMKLB, IMPG1, FZD4, TCF3, WDR89, SGCD, AP4E1, RNF152, PAIP2B, TMEM192, PSTPIP2, ZNF182, IL17A, CDCP1, IDE, JMY, PRR23A, AP3B1, EMP2, IVNS1ABP, DHX15,
ANKS1A, ANKLE2, SLC16A1, DOCK9, TTLL4, IKBIP, ITIH3, BAG1, NAA50, AP3S2, SSTR5, COG5, KY, MTMR9, C9orf40, NIN, CYP2B6, ZNF197, SMC2, EPB41L1, YOD1, PDE10A, FANCD2, RNF212, FBXW2,
GOLGA8A, FUT2, NXPE3, FZD3, SEC22B, ALG10B, CDK1, RORA, GRIA1, NOC2L, GABRA1, NCAN, N4BP2L1, UBE2QL1, MSRB3, RBMXL1, GLT6D1, ATP5IF1, ATP6V1C1, BMPR2, POP5, EOLA1, KLHL18, MYO10, CPLX4,
PRLR, BNC2, SLITRK4, EFNA4, CYP39A1, VAMP4, SYT15, ZNF322, PLEKHA7, F5, ITPRIP, MLLT10, EIF4B, ZMIZ1, ZNF704, IPO5, HOXB9, TMEM215, SPEF2, TCFL5, AGFG1, CTAGE1, SNX1, RERE, DCUN1D5,
LRP5L, SLC37A2, MBTPS2, TNFSF15, CBL, LSAMP, FLRT2, BAG4, TMEM106B, CEP104, BCLAF1, VANGL1, NLRP1, SLC7A11, PTPRM, TRIM13, SLC5A7, HABP2, FOXE3, PCMTD2, KPNA1, AQP1, POLR3F, FKRP, CACUL1,
NYAP2, CNTLN, CLOCK, KCNJ6, ALPK3, HOOK3, RICTOR, NEO1, TXNRD3, RPS6KA6, KAT2B, GON4L, SLC12A5, KIF5C, MIMS1, EED, PSIP1, TMEM132B, PRTG, SLC31A1, MIER3, PLA2G4D, NCBP3, TENM2, PCDHGA11,
CUL5, DCAF13, ASCC3, BCAT1, CEP126, SLC9A2, MYPN, DDHD1, HAND2, EXOC2, VMA12, MSL3, MAP3K2, IKZF4, MAGEA8, PLXDC1, PI15, VAT1L, ZNF641, MIEF1, OSBPL2, FIGNL2, FXN, FBXO36, PLOD2,
ORMDL3, KLHL9, ZNF268, ENAM, STXBP5, TMEM50A, FAM161B, FAM221B, LRRC58, HDC, PUS7L, GCSAM, ABCA10, TMX1, SPOCK2, ENTPD1, AZGP1, ADGRG2, HSPB6, DPP9, PSG7, FBXO22, ZNF621, FECH, ACVR2B,
ATXN10, AFF4, PRDM2, MLF2, GNG7, C1orf216, RIMS1, SLC25A16, RNF216, DHX9, ARFGEF2, ATOH8, KIAA0825, PPM1E, KIAA1755, MCTP2, ENPP1, FZD6, PSAT1, PGRMC1, ARHGEF38, IQSEC1, SELENOT, TRMT9B, ERLIN2,
RPS6KB1, GABARAPL1, SEPTIN3, PCDHGA1, DFFA, RMP64, GPR83, CHRNA5, VAMP3, PCDHGC4, CLDN18, EML1, GPR156, BMF, PLAA, PRKAR2B, MPZL1, SH2D4B, NNAT, CLCN5, TMEM121B, MEGF9, PAPPA, BSDC1, TDG,
GFER, COMMD5, ZNF844, ELAPOR1, PARVA, IQCE, PAX5, ERC1, SLC22A15, PLD1, MRPL19, IHO1, GOLGA2, DENND1B, CHL1, CNKSR3, DDX6, ANK3, SEMA3D, STIL, SART3, DYM, FUT9, CERK, EIF5AL1,
TMEM255A, CCDC34, KCNN3, GALNT4, IL2RB, THNSL1, PCDHGA8, EPN3, SUSD5, DCTN4, MGAT4A, DEFB125, SRP14, SPCS3, COG8, MEFV, KSR2, IRGQ, TIGD6, TWF1, ZFAND5, SLC16A7, G0S2, EIF2S2, NPL,
USP53, DHX8, PDXK, ZNF678, TFEC, SPTBN1, PEAK1, ICOSLG, POTEM, DIP2C, SPARC, PRSS23, ZNF250, CCL28, RAB11FIP4, PURB, NOL3, SUFU, ZDHHC11, NCKAP5, RBBP4, GSR, NUCKS1, ABHD13, ABL2,
PIP4K2A, SKI, PTPN12, RIMKLA, FZD5, APH1B, LMBR1, BEND3, CLEC2B, SAMD4A, PI4K2A, ITGB3, NPTXR, COL12A1, LPP, GCOM1, CD84, DCP2, BTF3L4, ANO5, SMAD9, TSLIG3A, HMGA2, SYTL4, TRDMT1,
HOXA4, PRKCA, DLG1, IL22RA1, PCDHGB6, GLS, MEIS1, TMEM222, APOL4, PRKAR2A, ZNF555, TP53INP1, SEPTIN11, FBXL20, DNAL1, CATSPERT, ABHD15, SYNDIG1L, KCNMA1, AMER1, C6, IRS2, KIF16B, MED12L, DPY19L2,
GPRIN3, CCM2L, PMEPA1, PPARGC1B, PURG, DRAM2, SLC35A2, DIPK2B, MUC15, F13A1, GSTCD, CASP10, NFATC2IP, EYS, KAZN, WDR31, IL33, TIPE1, SCML2, RNF138, EFCAB14, KLF12, RAB3IP, TBX1, TTBK2,
ILDR1, JAGN1, CELF6, LRRN3, ZAR1, UBE2E1, MYLK3, MAPRE2, CCSER1, SAP30BP, PROSER2, GPD1L, PLCB1, MFAP3, PCDHGA2, NTRK3, PTGFR, LMO4, CRHR2, FAM234B, TPM3, CYB5B, CAPN14, SLA2, PRICKLE2,
ZNF114, AFG2A, GOLGA8B, EFNA5, BMP6, MSANTD2, PFKFB2, GEMIN8, USP31, SOX9, PRUNE2, GOSR1, RBFA, PCDHB16, BAIAP2, RBM24, VCAN, SMAD3, TRIM2, ACP1, RAP2B, ETV6, TAFA5, SH2B3, ABHD2,
MED20, SLC9D1, KRR1, KLHL42, LOX, PCDHGA6, RBAK, SNTB2, EIF5, EGF, MYBL1, PDS5B, CYB5D1, RNMT, ADNP, IL36RN, EXOC5, DISC1, LRATD2, MAGI3, TSC22D4, SLC39A10, ZNF155, AK7, ZNF326,
SLITRK6, MRPL17, PUM2, MOCS2, CD300E, ZNF557, RAB27B, JKAMP, ZCCHC24, KLHL27, RGS5, MXD3, CDCA7L, ZNF835, CFAP299, ARID5B, CC2D1B, OR2W5, FRMD4A, SBNO1, ALG13, PACS2, STX6, IKZF1, FAM219A,
ERI1, COMMD3, DGKB, ZFP14, SLAMF8, H2AZ2, PTPN14, RUNX1T1, APOOL, KAAG1, GPHN, SERINC1, UTP23, RPRD2, THAP6, TMEM86A, TCEANC, MAPK4, MON2, ARHGAP28, ENOX2, ARLN, DHX33, ZFP90, SYNPO2,
OXSR1, ALG9, HOATZ, CMPK1, SLC25A30, EPM2AIP1, MKRN1, CCNT2, POU3F2, RAB34, FAM110C, NOVA1, PCDHGC3, SHPK, ZNF737, RESP18, ZNF460, KIF1B, FOXA1, SPICE1, CDK19, FGF20, ANKH, VEGFA, MYB,
PDF, JOSD1, SPTLC2, SMYD1, SLC60A1, PTCD3, PELO

Gene list: hsa-miR-934
